Organism: Homo sapiens
Source: DIANA-TarBase v9 (part 1 of 2)

Targets supported by CLASH (1):
SKIC8

Targets supported by CLASH, HITS-CLIP (5):
- CDK5RAP2 (CDK5 regulatory subunit associated protein 2)
- CFAP36 (cilia and flagella associated protein 36)
- HIGD1A (HIG1 hypoxia inducible domain family member 1A)
- TMPO (thymopoietin)
- VDAC1 (voltage dependent anion channel 1)

Targets supported by CLASH, HITS-CLIP, PAR-CLIP (1):
- CREBBP (CREB binding lysine acetyltransferase)

Targets supported by CLASH, PAR-CLIP (2):
TSR2, COPE

Targets supported by Chimeric fragments (7):
- SESN3 (sestrin 3)
- SOWAHC (sosondowah ankyrin repeat domain family member C)
- CTCF (CCCTC-binding factor)
- PTCH2 (patched 2)
- KPNA2 (karyopherin subunit alpha 2)
- SINHCAF (SIN3-HDAC complex associated factor)
- ZNF891 (zinc finger protein 891)

Targets supported by Chimeric fragments, HITS-CLIP (1):
PRR14L

Targets supported by Chimeric fragments, HITS-CLIP, PAR-CLIP (7):
BAZ2A, GSK3B, KLHL15, MTHFD2, PAWR, PHF19, ZHX1

Targets supported by Chimeric fragments, PAR-CLIP (3):
- CDK12 (cyclin dependent kinase 12)
- FAM53C (family with sequence similarity 53 member C)
- NFIC (nuclear factor I C)

Targets supported by HITS-CLIP (1397):
ENSG00000285130, MOB1A, NFX1, RFFL, ETV1, GOPC, TWF1, POMGNT1, KRIT1, KIAA1755, VPS13D, DAPK1, NHS, DCAF10, RECQL5, CC2D2A, MAN1A1, ENSG00000286239, NICOL1, IL6ST, DNM1, RASA1, CDC25B, ODF2L, FUBP1,
DIMT1, DUSP4, DNAJA3, PLAG1, RPS26, AMIGO1, UBFD1, TRIO, ADRA1D, ENSG00000284820, RPS10-NUDT3, SYTL2, PTDSS1, ENSG00000260342, CRACD, KIF5A, MKRN2, STAG1, ZDHHC13, WASHC4, LIMA1, FKBP9, TSPAN5, CUL5, STAB1,
PDZD2, EYA3, C2CD4C, PTK2B, GTPBP4, KIAA2013, MITF, LCA5, LRRTM2, CBFA2T3, HJURP, WDR20, ENSG00000285942, DSC2, PSAP, PEX11B, DDX6, USP30, DISP2, OXR1, NXT2, GOLM1, BORCS8-MEF2B, FBXO3, XPO4,
KCNC2, CCDC97, CADPS2, ZWILCH, RARS1, FHL1, PINX1, DPYD, HADH, PCLO, SRGAP3, HSPA9, SLC2A13, HSPD1, JMY, ENSG00000286001, CNTN2, PM20D2, LRRK2, NBAS, TIMM44, BPHL, NALF2, DNAJC14, ATL3,
NCAM1, DSEL, DEDD, GLRB, ZMYND11, GKAP1, SENP2, LNPEP, RAI1, DCP2, USP37, UGCG, BLOC1S5-TXNDC5, AFDN, MCFD2, SH3GL3, JAKMIP1, PLEKHM3, MICU3, CIAO2A, STAM, APLP2, TP53INP2, RIC8B, CABIN1,
GLIPR1, CNOT4, NCEH1, GEMIN2, SLC46A1, PRKAR2A, PMF1, GSPT1, MTSS1, TNC, NGLY1, ZBTB16, EFHD1, KLHL2, ENSG00000285953, DPM2, ENSG00000272772, RNF180, CSMD1, PDHB, RALGAPA1, MIA3, THOC5, SLCO1B3-SLCO1B7, SPARCL1,
PLTP, ATP6V1E1, ENSG00000286192, ARHGAP11A-SCG5, PYGB, SRP19, AKAP9, PAIP2, RASIP1, EFCAB14, HEATR6, GPNMB, SLITRK4, GNAI2, NF1, ANKIB1, KLHDC9, GTF3C2, STXBP5L, RSPRY1, JPH4, TPBG, MDH1, ENSG00000264324, FKBP15,
PSIP1, MELK, PRKACB, ULK2, VTI1B, PCDHA2, MYADM, SORBS2, USP48, BOC, KNL1, CLCN3, POLG2, CPOX, WDR11, ADGRG6, SNAP91, TTN, TLE3, PDE2A, ENSG00000213204, SLC25A38, TIAM1, NFKBID, INTS7,
HAPLN4, ADAMTSL2, RNPEP, ENSG00000288520, ENSG00000258653, NOTCH3, NUP210, SYNJ1, PHF20L1, C6orf120, IPO8, AFP, SCAPER, NUP85, SDHA, CACNB4, MACROD2, MGAT1, ZNF532, SLC4A7, GGNBP2, BRINP1, BRAP, PPP1R12A, VAPA,
USP54, RRP36, FLII, RABGAP1, AGTPBP1, MKX, RNF43, TNKS2, RNF213, DSTYK, SLCO1B3, CYP46A1, PRKCB, ENSG00000287856, OGFOD3, AACS, ATN1, EIF2S1, ENSG00000173366, MGA, PPM1L, EXT1, FOXA1, ZFR, CCDC34,
ATP8A1, TTLL4, LIMCH1, BTBD10, KCND2, TEAD1, JAKMIP2, ENSG00000286235, EIF5, PABPC4L, KLHL22, UBAC1, ZNF608, TLCD4, HSPA4L, EFNA5, PGM2L1, GARRE1, CHID1, PIGO, SLC1A3, NAP1L3, OSR2, ITPRIP, PHPT1,
ZDHHC8, RUBCN, WDR47, ARHGAP12, SETD1B, EWSR1, IKZF2, TOMM70, SLC35B3, USP34, HPS3, SRPK1, ATP2B1, PPP2R5A, PCDHA9, POLH, RANBP6, RPH3A, SEC23IP, ENSG00000288640, MTMR3, OLFML2A, LRRTM3, RCAN1, PCDHA13,
MUC20, DEF8, ARPP21, ZC3H11A, PPIP5K1, VRK1, FBLL1, IFFO2, EFTUD2, MAT2A, SV2B, ADD3, VPS18, PCDHA4, CISD1, ANKS1B, RRAGB, ENSG00000255330, ZMYM2, BCL6, WIPF3, TRIM2, FLRT2, ANK2, DAG1,
DCHS1, ARL8B, ZNF844, ELMO1, CCT7, DOCK5, RNF115, THEM6, SEPTIN10, INO80D, SLC5A6, SLC5A3, ATIC, BCAS3, YWHAZ, ICE2, PEPD, MIER3, AHCYL1, WSB2, TMCC3, GABARAPL1, ENSG00000203546, MAPRE2, PSMD1,
PAIP1, MICAL2, PPP1R21, PDK2, APPBP2, CLSTN2, FBXO21, MYT1L, VWF, THAP11, HEATR5B, ENSG00000248235, ATRNL1, NUAK1, ALDOA, RIPK2, SLITRK1, EARS2, NPEPPS, MRPL35, PDCD6IP, CTNNA2, KIDINS220, ZCCHC24, YTHDF3,
GPR158, KDM1A, PIP4P1, DIP2A, PSMA3, RBBP9, MICOS10, CAND1, STMN3, LURAP1L, BTAF1, SMARCA2, BBX, MED1, SERBP1, CERS1, MRAS, ZFPL1, RICTOR, LSM11, GALNT16, ME2, AJUBA, SATB2, MID2,
ENSG00000283189, TRPM7, PAN3, MED13, SCN3A, KLF6, PLCG1, PHF21A, RNPEPL1, QRSL1, CYLD, RCN2, PCDHA3, CFDP1, RAB11B, ZC3HAV1L, CTU2, SLU7, SPG11, BPTF, UNC79, NSMAF, SHKBP1, NEFL, ENSG00000288711,
RIMS2, PARVA, AMIGO2, LCORL, GPAA1, BTBD1, CDK17, PORCN, SRGAP1, HNRNPR, CDC42BPA, ACP2, CHMP6, PCGF5, ZRANB2, ZFAND5, APBB2, CNTNAP5, TENM2, BTG1, ARFGAP2, KIF3B, ACOT8, PC, THUMPD3,
ABAT, FAM131B, NPTXR, SCN1A, EPB41L1, PCDHA1, SALL1, PDE4DIP, ARFGEF1, CRIM1, CPSF3, TANC2, NAV2, APOE, ABHD8, FIG4, IRAG1, GEMIN7, GLT8D1, MKLN1, BGN, WBP4, SHISAL1, NCBP2, MAP4K3,
ALMS1, ZDHHC3, FAM117B, B3GAT1, PNISR, CDCA2, ENTPD4, LRRC57, LPAR1, TAX1BP3, GNPTAB, SUCO, RPLP0, DPYSL3, FAR2, CUEDC1, SRSF7, MOCS2, MCF2, DIS3, ADAM8, SEPSECS, DLG4, KIRREL3, GTF3C4,
LHX2, TYK2, RAB40B, MEN1, PCDHA11, ATRAID, VPS4B, LRP1B, PNMA8A, GPSM2, TMEM184B, RUNX1T1, MAD1L1, ANPEP, BTBD8, LRRC7, EMSY, TWSG1, ALG12, PSMA2, INPP5F, FMN1, NIN, ETS1, LPIN2,
BMP1, ENSG00000282034, OVCA2, PCDHA10, BCOR, SERPINE2, MEMO1, SYT11, SHISA4, ENSG00000283765, SERPINA3, CTIF, TMEM8B, PLEKHM1, UBQLN2, CYP7B1, ERCC4, TMTC2, MRPL20, ZSWIM8, FSTL5, NRCAM, PLD2, TWF2, ADRB2,
PSMC2, CNTN1, TTC1, SACM1L, COL4A2, CREB3L4, SCP2, ZMYM4, TSPYL1, LDHD, ENSG00000255508, SLC7A2, CLYBL, MAGI1, ATXN1L, ATP5MF-PTCD1, TSPAN13, AAAS, SLC12A5, PACS1, CASKIN2, INO80, EHBP1, ECPAS, ZNF346,
ARHGAP29, CNOT6L, PFKM, GPRASP2, NPLOC4, CCNDBP1, VPS13C, TRIT1, CENPO, CLK1, PCDHA7, DECR2, HERC1, ARF4, BAMBI, EXOC2, CEP152, BEX3, SLC10A3, CSMD3, ABCG2, TESK2, ATP6AP2, ZFAND1, CCNG1,
VSNL1, SEMA6D, TMEM209, DENND4C, TLE1, ANK3, ANKRD42, SLC12A4, PCDH1, HSPA4, RYBP, RORB, MAPK9, PTPN11, ZNRF2, SLIT2, SLC38A1, PBLD, TBC1D17, ARFGEF2, SH3GLB1, CALU, ZBTB44, TUBA1A, DLG5,
NAV1, PDPK1, NEDD4L, PSMD12, SNAI2, CTNND1, PTK2, CPT1B, NDN, PALB2, NWD1, SLC30A9, TBC1D2B, CCT6A, ELOVL4, LMBRD2, GMPPA, GPR155, HLA-B, ACTR1B, SEPTIN7, IGFBP4, TOP2A, MMS19, EMP2,
STMN2, TENM4, RASA3, PTPRN, MAP3K13, ZMIZ2, ENSG00000262302, ZNF354C, ARSB, LUM, TAGLN, GATA2, FASTKD1, CDK5R1, CELSR3, PIAS1, MAP2K2, HMOX1, ANKRD12, ADAMTS15, EFNA1, ENSG00000283782, BDP1, KMT5B, PRPF40A,
VPS54, TXNDC16, MINPP1, GOLGA4, GALNT3, GOLGA3, CADPS, ADGRL2, RBM3, CHGB, WNK3, ACTL6B, FAT3, RAD23B, GJC1, ACTN2, CYP2R1, PLEKHA5, FRY, SLC25A37, SPCS3, RRBP1, DOCK9, ATM, PDLIM2,
XRN2, NFYA, DCAF5, GNE, SLC30A4, ZNF827, TUBB4A, NOP2, CPS1, CD46, NT5DC1, CSNK1G3, MERTK, HECW2, RNASET2, HNRNPM, PLCB1, ROCK2, NFIX, TSHZ1, MYEF2, RAB1A, BARX2, KMT2E, RIMKLA,
CA12, AFG3L2, TRIL, NCS1, INPP4A, OCIAD2, RPGRIP1L, CALCRL, PIK3R1, AKAP11, MYO10, HNRNPH1, TLE4, ADCY9, SKP1, KMT2C, BLNK, SLC43A2, SLIT1, MEGF10, SERINC1, AGO4, COPG2, SLC8A2, NRAP,
LRRN3, PPP3CB, ACVR2A, GABRB1, RASA2, MAFB, MCF2L2, MAP7, TLK1, TCF12, RABAC1, SLC1A4, LIG1, ILDR2, CCNY, ZSCAN18, DLC1, KIF9, BTG3, AP5M1, MTX3, TMX2-CTNND1, CDKL5, ENSG00000285897, AZIN2,
BLTP1, UBA3, RTN3, RELN, SKIL, RAB3C, BAG4, MCM8, CSNK1A1, SLC25A6, TENT4A, VEZF1, PPP1R14A, ISYNA1, CEP126, CPM, XPOT, POMT1, NEFM, ADCY2, OLFM1, NICN1, ADAMTS10, PPAT, CNTN5,
NCBP3, SEC61A1, ZNF362, MARK3, CEP170, PCDHAC1, RGS4, NUP210L, LRP12, APC2, DUS1L, LDLRAD3, WWOX, KDM4A, TMEM151A, BMERB1, GSTM3, GUCY1B1, ACTR2, PDZD8, ALDH1L1, ELAVL1, CNOT2, TOB1, P2RX5-TAX1BP3,
TMTC1, ING5, MAPK8, RAB3GAP2, ATP5F1A, KBTBD4, HACL1, DPYSL4, ANGPT2, NCKAP1, ARPP19, ITGA2, ENSG00000257390, NEGR1, ITCH, EPN3, EMC1, CEP57, CCT2, ABCC5, ALAS1, FAM234A, ASAP2, SPECC1L-ADORA2A, TMCC1,
ATP10B, PLXNA4, BRAF, GDPD5, SPOPL, EPHA7, TRAM2, SEL1L, COMMD3-BMI1, UBE2V2, WDR19, CCN2, MFAP1, UBN1, TGFBR2, ARAP2, ULK1, PSMB7, PRDX6, PCDHA8, TGOLN2, ETNK1, PLXND1, ARHGDIB, BPNT2,
SRCIN1, EZH2, AARS2, TXNRD1, SYNE1, NELL2, CHMP4B, KY, ANKRD44, UBR3, PGAP6, DNAJC18, DNAAF9, PITX1, DGKE, AGK, EXOC5, GPRC5A, ENSG00000284946, JARID2, PRPF38B, ZFYVE16, CDC42EP4, RBFOX1, FCHSD2,
RNMT, ATG12, SMG8, VASN, DTNA, HTT, UBE4B, RAB22A, FAM114A1, BABAM2, SPRY3, ESR1, GFPT1, RANBP9, MED14, NAP1L1, RPL12, LPGAT1, MRPL28, PPP4R3B, ALG2, EGLN1, BRINP3, FPGT-TNNI3K, SIK2,
ANKHD1, TMEM131, FHDC1, VAT1L, P4HTM, DEPDC1, ENSG00000289027, ENSG00000283228, RNFT2, CASP3, PARP14, BCAT1, DOCK8, ENSG00000256646, METAP2, GLG1, SLC35A4, RRAGA, B3GALT2, AP4E1, RBM14-RBM4, TGFBI, ZYG11B, TACC2, ARID2,
HSPA13, ENSG00000289503, THOP1, RETREG1, RESF1, RPUSD4, ERCC3, GOLGA5, GPR161, IMMT, ATP2C1, TUT4, DRC4, WDR13, DPH7, FEM1C, CCDC6, TRMT1, ACSL3, RPS6KC1, SERPINF1, EDIL3, MCTS1, ARL5A, DNM3,
VPS13B, RNF144B, IMPG2, KPNB1, POU3F2, SNX25, ITSN2, IRX2, CLASP1, ZNF687, TOR1B, PNRC1, LGALS8, ACO1, APEX2, YWHAG, MYPOP, KIAA0040, CEP192, PIM1, PLAA, ENSG00000258790, PNPT1, ENSG00000288637, SLC24A2,
TNIK, EIF2AK1, XKR6, USP9X, ZSWIM6, MTF2, KIF1B, KIAA1217, ZNF428, ZNF140, TMF1, GPATCH8, ENSG00000273259, ITGA6, MOAP1, VKORC1L1, NBEAL1, ENSG00000290315, TM7SF3, LMTK3, SERP1, SLTM, TIMM13, KATNAL1, KIAA1328,
HP1BP3, CDC45, LDB1, NDUFA9, RNF11, SOX2, AGGF1, RHOQ, CNOT9, ENSG00000261147, FUBP3, ENSG00000285238, SEC63, STRAP, YEATS2, MIGA1, MLDHR, MRPL33, GJB2, ELF3, NUCKS1, FARP1, VPS16, UQCRFS1, ARFGEF3,
YLPM1, SIRAL1, SCARA3, CUL7, MYLK, FBXO8, OPA1, DOK6, LAMP2, UPF2, LYST, FN1, RNF138, SETD3, ENSG00000284989, PRKAG2, ITPKA, PKP1, PIGT, PPP1R2, SEMA7A, SEC31A, HEBP1, TRHDE, SPTBN2,
SLC30A7, RARG, ABCA2, KLHL27, FUT8, NAGA, GBX2, MET, SGK1, TMEM254, ARF6, RPS29, HCLS1, SQLE, CREG2, TOX, BRSK2, ROCK1, PSME3, MTHFD1, ENSG00000257921, ASXL3, AP1G2, VPS26B, ZBTB18,
GZF1, SLC12A2, LRCH1, GLCE, C2orf81, ANLN, BMP2K, PHAF1, XKR4, NFATC3, SMCHD1, SLC9D1, AKAP13, H2AZ2, DNAJC5, KBTBD8, TCP1, IL1R1, SLCO1A2, HDHD2, CEP290, HELLS, NDUFB3, NOL9, SNTA1,
ZFAND2A, CEMIP2, DPH3, DIP2C, PEAK1, PTPRJ, ABCB7, LRRC73, CDK9, KIAA1549L, CREB1, ALDH5A1, MPDZ, HSPA12A, AFAP1L1, EIF4G2, NECAB3, RPS6KB1, ZEB2, MYO5C, AAK1, CRIPT, DOCK3, PMF1-BGLAP, SMURF1,
RPS6KA2, DNM1L, SLC4A8, MARCKS, KLHL42, MAST1, SHOC2, STAT4, ARRDC1, PDIK1L, NCOA1, PPP1R16B, ENSG00000282218, HBP1, EGR3, MAPK1IP1L, COG5, MSL1, NAPB, RETREG2, SCAMP1, BCR, CAPN7, TMEM25, KIF2A,
NSD2, KCNK12, RC3H1, PPFIA1, MMP2, SGMS1, BRD1, CPEB4, IRX4, TRPS1, HLF, UBAP2L, PLXNA2, NOS1, CTNND2, DMXL1, PNMT, CDCA4, DPH1, ANXA11, HMGCS1, ENSG00000288725, EXOC6B, SMPX, DGKH,
PDS5B, CS, PRORP, PRELID3B, ITGA5, TPTEP2-CSNK1E, IARS2, F8, COPB2, LEMD3, DLD, IPCEF1, SLC8A1, FGF13, PAK1, HADHA, MAGI2, ZNF48, GTSE1, MBTPS2, CD151, TLE5, HMCN1, TMC7, AKIRIN2,
EIF3G, KHDC4, PICK1, SEC23B, PRP4K, TXNDC5, VPS36, TNFRSF1A, SDC2, PDSS2, CRISPLD2, WDR77, ACBD7, CDK8, EPHA5, RYR2, CAP1, HEATR5A, CKM, PCDHA6, PPP1R3D, CLPX, ZC3H7A, NUFIP2, SPTBN4,
ENSG00000159239, WWC3, EIF2A, DRAXIN, NBEA, VPS33B, ATXN7L3B, MARCKSL1, PHYHIPL, PHLDB1, GABBR2, TULP4, DPY19L4, AUP1, HMGXB4, NAPG, MYL3, PRPF38A, CLU, NPTX1, NPPC, HADHB, TEX10, TAF6, ERLIN1,
RBPJ, USP21, IER5L, SYNPR, DOCK4, MBNL2, C2CD2, STK17B, EIF3M, RUFY3, CLASP2, ENSG00000291313, MTCL3, PCDH17, STXBP5, UGGT1, RNF216, CAMSAP2, NR4A3, JOSD1, DSCAM, LAPTM4A, GNG5B, COQ9, PTPRK,
ATP2B3, ATP1B3, UBE2G1, LRRN2, PHC2, RIOK2, TUBG1, SASH1, ADGRB1, NEXMIF, CPAP, PCDHA12, NUP160, DYNLL2, VWA8, AFG1L, SLC25A36, TRAM1, CNPY2, LAMC3, PCDHA5, BZW2, MBTD1, RAB6A, IFRD1,
DNAJA2, NR2F6, FAM13B, ZBTB42, DNMBP, CCNJ, ANKRD28, TUG1, CTBP1, HS2ST1, AGFG1, DPAGT1, SETDB1, AP2A1, PCMT1, ELP1, RNF44, NOL4, STK39, MSANTD3, RGS7BP, CLDN7, SYTL5, ELAPOR2, RAB11FIP4,
UBAC2, BICRAL, SUSD1, VSTM2A, DCLK1, ACSL4, TRIM23, ADPRHL1, PLP1, BAZ1A, RGMA, CBLL1, NUDT21, TSPYL4, TNPO3, FOSL2, TRIM37, MUC1, PLEKHA7, RBM28, PTEN, TMEM18, ADAM17, TMTC3, LRP1,
LAMA2, HS6ST3, PPP1R9B, DELE1, USP47, ENSG00000260836, NEK9, MBD6, DDX3Y, PCDHAC2, PCYT2, GTF2H1, TMEM184A, RBM48, FAM171B, NSF, PHIP, PCSK5, KCTD12, OGA, UBE2E2, POLR3D

Targets supported by HITS-CLIP, PAR-CLIP (591):
NFAT5, KAT6A, IMPDH1, MYL6, MCMBP, USP9Y, CHD6, LHFPL2, SIPA1L3, CIZ1, RASAL2, SNRPD2, HECTD4, E2F3, RBM5, PNPLA6, CAPN1, AUTS2, ADNP, PUM1, MADD, DNAJC6, SLC25A1, CHM, GIT1,
LONRF1, LETM1, BCL9, SMARCA4, YAP1, ENTREP3, SPECC1L, ARHGAP35, UBE2N, KIF4A, ANKHD1-EIF4EBP3, DHX9, MED13L, VDR, CAVIN1, NSDHL, NR4A1, METTL16, SARS1, OGDH, DUSP16, MACF1, CDH2, KIF13A, PTPN23,
KAT7, ATG9A, SLK, LIN7C, SPTAN1, SPATS2, MEAF6, TNPO1, NDFIP2, COPG1, CDC5L, ADGRG1, ZBTB10, SNX2, SPEN, MARCHF7, YWHAB, GAA, DAB2IP, BRPF3, QRICH1, IGF2R, CAMSAP1, SAMD8, SH3BP4,
USP24, TBL1XR1, KBTBD2, TCF4, HEATR1, OXA1L, SMG1, ZBTB11, GLYR1, ZC3H3, EIF4ENIF1, INPPL1, EEF1G, CSDE1, CENPF, ECT2, SREBF2, GFUS, LASP1, SLC19A2, BIRC3, KLF3, ATP8B2, RPL23, CNOT6,
PCNX1, CCND3, PLS3, HUWE1, LMNB1, LIN54, HNRNPA2B1, EPC1, HMCES, TSLIG3A, KMT2A, PDCD2, PPP1R8, PKN2, ANKRD52, PAIP2B, PCNX3, BIRC6, DNAJB12, DST, NELFCD, IGF1R, ANKRD50, RAB5B, PAM,
PI4KB, G3BP2, FHIP1B, GEMIN4, ZNF292, GOLGA2, PKM, HIPK2, HIC2, CARS1, VPS50, PDIA6, PWWP3A, CBX6, KHSRP, RC3H2, CDKN2AIP, UBA1, DDI2, TUBB4B, HECTD1, NCOA6, SPTBN1, OTULIN, STAU2,
YWHAQ, PNP, TIAL1, GIGYF1, RNF181, RTL8C, ASPH, RAB10, MAP2, MLLT10, FASN, TSR1, HSP90AA1, CSE1L, RASGRF1, AGO2, ENAH, FURIN, GHITM, H2BC9, FAM193A, BRINP2, COX5B, SCAMP3, ZC3H14,
HM13, ACVR2B, SAP130, TRIP12, NAA15, PPP2CA, EDC4, LCOR, ABRACL, SIRT1, PDE4B, PEG10, SBNO1, NUCB1, LRRC47, ASXL2, NCOR1, CCNB1, MYH9, EPC2, MIDEAS, MYO18A, YIPF3, NCOA3, NUMA1,
MTSS2, NR2C2, PDE7A, CAPN2, LARP4B, MYO9B, CEP85L, PRKDC, MED15, GPI, USP8, NOVA1, KDM2A, SNRNP200, FAT1, DUSP22, NR3C1, CAD, TRIP11, EPS8, CEP170B, DHX38, DHCR24, SLC35F6, SYNE2,
B3GALT6, KLHL9, ZC3H13, PKN3, TOP1, LAMP1, HERC2, CD47, EIF1, UBE2K, DHX29, ITPK1, GNAS, ADNP2, HNRNPUL1, PPP4R2, BCLAF1, KDM5B, E2F2, DCBLD2, OS9, DCUN1D1, ZBTB38, FAM222B, WWC1,
MBD5, EXT2, TES, ARHGAP11A, KIF1C, TOPORS, FAM199X, ZNF512B, ARIH2, HOXC10, KMT2D, KDM5C, WBP2, ARID1A, CELF1, SEZ6L2, TSC22D1, SKI, DOCK6, PROSER1, AP2B1, INTS4, RBM39, EP400, NUP43

microRNA: hsa-miR-1301-3p
